# PMC9065671-41598 2022 11143 MOESM2 ESM.xlsx-Sheet3-MAP3K13 MAP3K13

Organism: Homo sapiens
Source: Enrichr library Rummagene kinases
Set type: gene sets mined from supplementary tables of open-access papers
Resource: https://rummagene.com/

Genes (51):
LAMP2, PSME3IP1, FDX1, RPS6KA6, FRZB, SH3GLB2, DLC1, CCDC186, RBM6, PPP2R5E, FNBP4, TNFRSF10B, RNF34, TRMT13, TMCC1, SCARB2, DDX46, CNPPD1, OBSL1, HDLBP, HDAC4, YY1, FYB1, MTO1, TDO2,
STAMBP, TGFBRAP1, CYP3A5, PRSS23, MAPRE3, MBD5, TNFRSF10D, LOXL2, ITGBL1, ARHGAP26, SYNJ1, DENND1B, MDM2, AFDN, NDE1, TPGS2, TNFRSF10C, ATAD2, CHAF1A, CAMTA1, TNFRSF10A, BARD1, NSMAF, SOX1, MAPT,
SNTB2

Study: PMC9065671
